Disease: retinal ischemia
Species: Mus musculus
Database: Alliance of Genome Resources disease annotations
Description: An ischemia that is characterized by restriction in blood supply to the retina.
Identifier: DOID:12510
Parent terms: is a retinal vascular disease; is a ischemia
Evidence codes: IEA electronic annotation

Associated genes (7):
- Hif1a (hypoxia inducible factor 1, alpha subunit): marker via orthology, IEA based on Hif1a (Rno)
- Mmp9 (matrix metallopeptidase 9): marker via orthology, IEA based on Mmp9 (Rno)
- Ptger4 (prostaglandin E receptor 4 (subtype EP4)): marker via orthology, IEA based on Ptger4 (Rno)
- Ngb (neuroglobin): marker via orthology, IEA based on Ngb (Rno)
- Thy1 (thymus cell antigen 1, theta): marker via orthology, IEA based on Thy1 (Rno)
- Vegfa (vascular endothelial growth factor A): marker via orthology, IEA based on Vegfa (Rno)
- Hmox1 (heme oxygenase 1): marker via orthology, IEA based on Hmox1 (Rno)
